Organism: Homo sapiens
Source: ChEA3 tissue library, lung
Content: genes co-expressed with the factor in samples of this tissue

Co-expressed genes (300):
CLDN18, MTARC2, PRDM16, TLE2, ACSS3, WIF1, SPRY4, TMPRSS2, TOB2, FHDC1, UBL3, DLC1, NHSL1, CACHD1, GPRC5A, TMEM125, EFNB2, C11orf96, CACNA2D2, MAGI1, CGNL1, CRTAC1, SFTPD, LGI3, RAB11FIP1,
ETS2, SDC4, ABCA3, CABLES1, BMP2, ENTREP1, WWC2, FOXP4, LAMP3, AXIN2, TMEM63B, SLC44A3, SGMS2, RBPMS, SFTA3, DAB2IP, ACADL, SLC1A1, NR0B2, PLXNA2, FOXA2, NEDD4L, MEGF6, SLC19A2, MMP28,
NPNT, TRIM8, SELENOP, CYBRD1, SLC26A9, SPRING1, HSPB8, PPP1R13B, GAB1, MGAT3, NPR1, ID4, USP54, FLRT3, ANOS1, CEBPD, SLC25A25, PLA2G4F, ZBTB4, LDLR, CAPN6, MECOM, STXBP6, CFTR, PBX2,
TRIB1, ELAPOR2, PTPN21, LMO7, TSPAN13, DTX4, KLF4, AGTR1, CYYR1, JUN, PDZD2, RNF128, TNS1, AQP4, CPAMD8, SFTPA1, NEDD9, SH3D19, SFTPC, RAB17, SH3YL1, SELENBP1, KLF9, SEMA3B, EDNRB,
IL1R1, DHCR24, RGL3, TBX4, TNNC1, TSPAN12, FZD5, EPB41L5, PLAGL1, SOD3, NDN, SESTD1, PHF2, EGR1, SFTPA2, CDKN2B, SLC39A8, PPP2CB, ABCA8, FGFR2, EPB41L2, FOSB, KL, MYH14, CD93,
CLIC5, RASL12, SYNPO, NR4A1, DAPK1, EFCC1, ANKRD29, SACK1E, TNS2, RASGRF1, APLP2, ZDHHC3, ADH1B, HID1, TIMP3, RHOB, SUSD2, EMP2, EPAS1, FAM184A, PIP5K1B, CTSH, AQP1, LDB2, GPC3,
BCAM, GDF10, KCNS3, ADGRF5, SLC41A1, IKZF4, ERG, MFSD2A, SKI, TPT1, SLC15A2, CDH5, RBMS2, PTH1R, SNX25, LTBP4, RAI2, TGFBR2, HBEGF, CASKIN2, PRKCZ, ETV5, SLC25A23, NR2F2, NEBL,
HLF, DUOX1, SIK2, MUC1, PID1, ZNF204P, NKD1, JDP2, ZNF423, TAPT1, NR3C2, CTSO, NDNF, HSD17B4, PRX, ESRP2, ATF3, YAP1, LMTK1, THRA, RPS6KA2, RAB25, SLC46A2, COBL, FOXO4,
SLC25A27, ABI3BP, SLC34A2, HSPA12B, ARHGAP31, FREM2, PIK3C2B, CRY2, ANKS1A, CTDSP2, NAPSA, AHCYL2, HSD17B6, MMRN2, CD34, RNF145, PDPN, CYS1, ARAP3, HYAL1, SHROOM3, HDAC7, ECM2, LIFR, SRF,
VGLL4, KLF5, SECISBP2L, AFDN, SNX1, SPARCL1, IL20RA, SHROOM4, GNAQ, SOCS3, AOC3, ROBO4, RHOBTB2, LMCD1, IL33, VEGFD, WSB1, STX3, ITPKC, TJP2, BMP5, ARHGEF17, IRX2, ATP11A, COL6A6,
GPD1L, JUND, C1orf198, TMT1A, RPL22, ATP2C2, DPYSL2, FAM174B, KCNJ8, C1orf116, ARHGEF5, CCN1, LAMB2, SLC4A4, IGSF10, C9orf152, RIPOR1, RASIP1, SPNS2, IRX5, A2M, BCL6B, WWC3, KIAA0408, GRAMD2A,
TBC1D9, GAREM1, ZFP36L1, PCDH12, RERE, IL17RE, TRIM71, NFIX, FBN3, ADCY8, C1orf21, PLXNB1, ZNF608, ETV1, CITED2, BAIAP2, AGER, SHC3, KANK2, RP5-1052I5.2, EZR, DAAM2, ALS2CL, UNC13B, LRIG1

Transcription factor: GATA6 (GATA binding protein 6)
